Abnormality of the fifth metatarsal bone
Homo sapiens, Human Phenotype Ontology gene annotations

An anomaly of the fifth metatarsal bone.

Identifier: HP:0008089
Synonyms: Abnormality of the 5th long bone of foot
Parent terms: is a Abnormal metatarsal morphology
Child terms with annotated genes: Short fifth metatarsal (8)

Genes with this phenotype in their diseases (1):
- FLNA (filamin A): otopalatodigital syndrome type 1 (OMIM:311300)

Further genes annotated to more specific terms (8):
- RIPK4 (receptor interacting serine/threonine kinase 4)
- GNAS (GNAS complex locus)
- ERI1 (exoribonuclease 1)
- CDC42BPB (CDC42 binding protein kinase beta)
- IQCE (IQ motif containing E)
- HEPHL1 (hephaestin like 1)
- TCF4 (transcription factor 4)
- HOXD13 (homeobox D13)
